Set: GOBP_C21_STEROID_HORMONE_METABOLIC_PROCESS
Species: Mus musculus
Database: MSigDB 2026.2.Mm, GO biological process
Description: C21-steroid hormone metabolic process
Exact source: GO:0008207

Members (45):
Afp Akr1c13 Akr1c18 Akr1c19 Akr1c21 Akr1c6 Akr1d1 Bmp2 Bmp5 Bmp6 Cacna1h Clcn2 Cyp11a1 Cyp11b1 Cyp11b2 Cyp17a1 Cyp21a1 Cyp27a1 Cyp2d22 Cyp46a1 Dab2 Dgkq Dhrs9 Dkk3 Ednrb
Egr1 Hsd17b10 Hsd3b1 Hsd3b2 Hsd3b3 Hsd3b4 Hsd3b5 Hsd3b6 Hsd3b9 Kcnma1 Ppargc1a Rest Scnn1b Scp2 Srd5a1 Star Stard3 Stat5b Tspo Wnt4
